# Salicylate-Sodium Action Pathway

Organism: Mus musculus
Source: SMPDB, Enrichment Map gene sets
Note: members projected from human orthologs

Genes (28):
Akr1c18, Alox12, Alox12b, Alox15, Alox5, Alox8, Cbr1, Cyp2b10, Cyp2c65, Cyp2e1, Cyp2j6, Cyp2u1, Cyp4a32, Cyp4f15, Cyp4f17, Cyp4f18, Ephx2, Ggt1, Gpx1, Lta4h, Ltc4s, Prxl2b, Ptgds, Ptges, Ptgis,
Ptgs1, Ptgs2, Tbxas1

Identifier: SMP0000708
